Organism: Homo sapiens
Source: Gene Ontology annotations
Aspect: biological process
Evidence codes: IEA electronic annotation

Genes annotated directly (3):
- SESN2 (sestrin 2): involved in, IEA
- SESN3 (sestrin 3): involved in, IEA
- SESN1 (sestrin 1): involved in, IEA

Further genes annotated to more specific terms (8):
ATOX1, ATP7A, BMP7, CD36, DHFR, FBLN5, GCH1, NFE2L2

GO term: regulation of response to reactive oxygen species
Any process that modulates the frequency, rate or extent of response to reactive oxygen species.
Identifier: GO:1901031
Synonyms: regulation of response to active oxygen species; regulation of response to AOS; regulation of response to reactive oxidative species; regulation of response to reactive oxygen intermediate; regulation of response to ROI; regulation of response to ROS
Parent terms: is a regulation of response to oxidative stress
Regulates: regulates response to reactive oxygen species
Child terms with annotated genes: regulation of removal of superoxide radicals (8)
